Organism: Caenorhabditis elegans
Source: WormBase anatomy annotations
Further genes annotated only to more specific terms: 5004

Genes expressed here (5):
- ncx-4 (Sodium/calcium exchanger membrane region domain-containing protein): partial, WBPaper00043925
- eat-20 (Abnormal pharyngeal pumping eat-20): partial, WBPaper00003907 | uncertain, WBPaper00003907
- igcm-1 (B-cell receptor CD22-like)
- lin-48 (Transcription factor ovo-like homolog lin-48): partial, WBPaper00004826
- bus-18 (Lysophosphatidylinositol acyltransferase 10): WBPaper00032379

Genes expressed here: WBPaper00006525 (7):
- aakg-1 (CBS domain-containing protein)
- arf-1 (ADP-ribosylation factor 1-like 2)
- cdk-12 (Cyclin-dependent kinase 12)
- rbm-26 (C3H1-type domain-containing protein;RRM domain-containing protein)
- set-1 (Histone-lysine N-methyltransferase set-1;SET domain-containing protein)
- srab-12 (Serpentine Receptor, class AB (class A-like))
- srg-5 (Serpentine receptor class gamma-5)

Structure: labial sensillum
sensillum of inner or outer labial.
Identifier: WBbt:0005107
Parent terms: is a sensillum
Child terms with annotated genes: inner labial sensillum (2212); outer labial sensillum (4320)
